Gene list: Endospore external encapsulating structure
Species: Homo sapiens
Database: Enrichr library Jensen COMPARTMENTS
Set type: proteins located in a subcellular compartment
Resource: http://compartments.jensenlab.org/

Genes (10):
CCL20 COX5A CTRL GLI3 GOLPH3 GPR132 LYZ MYD88 PYDC1 RPN2
